GO term: 4-alpha-glucanotransferase activity
Species: Pseudomonas aeruginosa PAO1
Database: Gene Ontology annotations
Description: Catalysis of the transfer of a segment of a (1->4)-alpha-D-glucan to a new 4-position in an acceptor, which may be glucose or (1->4)-alpha-D-glucan.
Identifier: GO:0004134
Parent terms: is a hexosyltransferase activity
Aspect: molecular function
Evidence codes: IBA biological aspect of ancestor; IEA electronic annotation

Genes annotated directly (1):
- PA2163 (4-alpha-glucanotransferase): enables, IEA; IBA
